# signaling receptor activity

Organism: Schizosaccharomyces pombe
Source: Gene Ontology annotations
Aspect: molecular function
Evidence codes: IBA biological aspect of ancestor

Receiving a signal and transmitting it in the cell to initiate a change in cell activity. A signal is a physical entity or change in state that is used to transfer information in order to trigger a response.

Genes annotated directly (2):
- izh2 (hemolysin-III family protein): enables, IBA
- izh3 (hemolysin-III family protein): enables, IBA

Further genes annotated to more specific terms (4):
- mam2 (pheromone p-factor receptor Mam2)
- git3 (G-protein-coupled receptor Git3)
- wsc1 (transmembrane receptor Wsc1)
- map3 (pheromone M-factor receptor Map3)

Identifier: GO:0038023
Synonyms: receptor activity involved in signal transduction; signalling receptor activity
Parent terms: is a molecular transducer activity
Child terms with annotated genes: peptide receptor activity (2); transmembrane signaling receptor activity (4)
